Gene list: PMC7500592-pone.0239551.s001.xlsx-F24 up-DEG F24 Up-Regulated
Species: Homo sapiens
Database: Enrichr library Rummagene signatures
Study: PMC7500592
Set type: gene sets mined from supplementary tables of open-access papers
Resource: https://rummagene.com/

Labelled up (383):
GMPPB, PARP11, SERP1, OGT, ETS2, FOXP2, RRAGC, TRIB3, ANK2, AIFM2, GAB2, MMP19, CA13, UFM1, IL36RN, JMY, DNAJC3, ZNF490, SLCO5A1, CLCN6, TTC39B, EXPH5, GCC1, CYRIA, ARMCX3,
NAMPT, FBXW10, CLDN1, SPX, HDAC9, SPRR2E, TMEM106A, UBE2Z, HOXB9, NFXL1, HINFP, VXN, GPR176, BEST1, ADPRM, CREBRF, TMPRSS11F, NFIL3, RWDD2A, ABHD4, RPS6KA2, MXD1, ZCWPW2, PLA2G4C, DHDDS,
DLGAP1, ZNF117, CTH, CASP4, GPCPD1, BLZF1, SFRP2, H1-0, ADAMTS5, GFPT1, ITGBL1, OSGIN1, LRRC49, ZNF708, TSGA10, CMKLR2, MLXIPL, CA5B, DDIT3, SLC6A9, DNAJC12, CCDC80, EZH1, GABARAPL3, CYP4F12,
PDE1A, SLC11A2, ANKFN1, COG6, XIAP, CHD2, IL1A, GAB4, NFKBIZ, ZNF718, SPRR2D, SLC22A15, CDKL5, CBS, SLIT3, LACTB2, CXCL3, SQSTM1, FHIT, CPEB3, ZBTB21, CNPY2, KATNBL1, NAT9, CXCL2,
SH3BGRL2, EXOC6B, PLK2, RAB39B, PAX8, NLRP1, LYSMD3, SLC41A2, OTOGL, UPP1, MAP1LC3B, FYRD1, CYLD, BEX4, CPEB4, GABARAPL1, DRAM1, DYRK3, AKR1C3, WIPI1, CRHBP, SLC1A4, KCP, WDR5B, RNF185,
PIGL, ULBP1, MANF, CXCL1, SATL1, STX3, CHAC1, RHOQ, STC2, PGM3, SLFN5, NUPR1, ABLIM3, ZMAT1, CCL20, KITLG, SGK3, ZNF595, EEIG1, HERPUD1, TNFRSF10A, IFT20, SPINK1, LYPLAL1, ZNF716,
ZFAND2A, SESN2, OCLN, C8orf44-SGK3, SPP1, LONRF2, ACAD11, SEPHS2, RALA, GCLM, HKDC1, PLPP5, ALPK1, SLC17A5, PRKAB2, SPRR2A, TSPAN1, COBLL1, P2RX4, SRXN1, TULP3, CTNS, BET1, TRAF1, PTGS2,
LIPG, NGF, PAPPA2, HYOU1, DYNLT2B, LCA5L, NBAS, ZNF726, OSER1, BIRC8, DNAAF11, TM4SF19, PLEKHM1, COG5, AKR1C1, IL31RA, AKR1C2, LZTFL1, GPNMB, ULBP2, CCPG1, CNNM4, SDC3, ELOVL7, SLC3A2,
RFTN2, CADPS2, TUFT1, TNFRSF10B, CASP5, CD55, TIFA, RASEF, IRS2, SEC11C, AGTR1, KDM6B, TMEM39A, TTC17, ADAM17, POLR3C, CFAP107, ADHFE1, FBXW10B, SYVN1, CYP2R1, PAN2, LURAP1L, EPB41, DPY19L3,
SLC25A33, MDM4, NRXN3, STAT2, SRD5A2, EIF2AK3, ERO1B, IL2RB, MSTO1, RNF6, AGAP1, BPIFC, PPP1R15A, FAM114A1, SPRR2F, RRAGD, GCNT3, SGTB, CYP4F2, GNPDA1, MAP1LC3B2, ULBP3, CLCN7, SAT1, SGCG,
LTF, SRPRB, SLC9B1, DDR2, BEX1, AAK1, TOM1L1, CCDC163, IDH1, TMEM182, SLC38A7, PCNX2, FLYWCH1, BEND7, GOLPH3L, RUFY3, PRKG1, SPRR2B, KCNT2, HSD17B14, ERICH2, DNAJB9, MSC, IFRD1, GADD45A,
GPRC5A, ARG2, MOSPD1, SLC33A1, RASGEF1B, SH3BGR, EFCAB3, STON2, TMEM41B, SLC16A12, TTC29, KCTD7, AKR1C4, NRBF2, DAB2, ABCA5, ZHX2, LCN2, ATP6V0D2, FADS3, TUSC3, PCLO, FIBIN, ZCCHC7, ESRP1,
ABLIM1, F2RL2, TNFRSF10D, MCF2L, ATP6V1B2, CLEC2D, HMOX1, PIGA, ZNF90, SYT14, TMEM71, GPR84, CBLB, SAT2, STYK1, CRYM, PTPDC1, TUBE1, BMPR1B, FBXO16, SPATA18, DMGDH, BEX2, EAF2, ZNF880,
HM13, OR4F15, ATF4, PPP1R3C, LDAF1, SUCO, ATF3, CYP4F11, ZFPL1, ATP6V0A2, MGAM2, SLAMF7, GDPD1, OLAH, SLC35F1, DUS4L, FAM13B, ADCY7, PARM1, TSLP, KANSL1L, EDA2R, FICD, NETO1, STK32A,
TNFRSF9, XBP1, SLCO2B1, PYCR1, ZNF732, SNX9, LRRC8E, IL36B, LYSET, GTPBP2, NQO2, PINLYP, SPRR2G, MOCOS, SLC7A11, GORAB, GOSR2, FBXO42, ANKRD22, CLIP4, ARMCX1, LSMEM1, GDF15, MAP2, RUBCNL,
KCNJ2, ALDH1L2, KRT33A, SMYD3, TNFRSF10C, TNFSF8, SELENOS, ZNF728
